# actin filament bundle retrograde transport

Organism: Saccharomyces cerevisiae S288C
Source: Gene Ontology annotations
Aspect: biological process
Evidence codes: IMP mutant phenotype

A process of actin filament bundle distribution that results in the arrangement of actin filament bundles from the periphery toward the interior of the cell.

Genes annotated directly (2):
- BNI5 (Bni5p): acts upstream of or within positive effect, IMP PMID:41196235
- MYO1 (myosin 1): involved in, IMP PMID:41196235

Identifier: GO:0061573
Parent terms: is a actin filament bundle distribution
